pineoblastoma
Homo sapiens, DisGeNET, all sources

UMLS: C0205898
Class: Neoplastic Process

Score 0.1 to 0.3 (1):
DICER1

Score below 0.1, mostly text-mined (17):
ASMT, MYC, CRX, INSM1, CD99, MYCN, RB1, SMARCB1, TPH1, PHOX2B, PDE4DIP, DROSHA, PCDHGA3, NEUROD4, CRB3, NIBAN1, DICER1-AS1
